chlordiazepoxide
Homo sapiens, DSigDB

Evidence: PubChem bioassay activity

Targets (2):
- AR (androgen receptor): Potency 33.4915 uM
- MRGPRX1 (MAS related GPR family member X1)
